# disulfide oxidoreductase activity (GO:0015036)

Organism: Saccharomyces cerevisiae
Source: YeastEnrichr library GO Molecular Function 2018
Set type: genes annotated to a Gene Ontology molecular function

Genes (15):
ERO1, ERV1, ERV2, EUG1, GRX1, GRX2, GRX3, GRX4, GRX5, MPD1, MPD2, PDI1, TRX1, TRX2, TRX3
